# oxidoreductase activity, acting on paired donors, with oxidation of a pair of donors resulting in the reduction of molecular oxygen to two molecules of water

Organism: Xenopus tropicalis
Source: Gene Ontology annotations
Aspect: molecular function
Evidence codes: IBA biological aspect of ancestor; IEA electronic annotation

Catalysis of an oxidation-reduction (redox) reaction in which hydrogen or electrons are transferred from each of two donors, and molecular oxygen is reduced to two molecules of water.

Genes annotated directly (4):
- fads1 (fatty acid desaturase 1): enables, IBA
- fads6 (fatty acid desaturase 6): enables, IBA
- LOC101732591 (acyl-CoA (8-3)-desaturase-like): enables, IBA
- scd (stearoyl-CoA desaturase (delta-9-desaturase)): enables, IEA

Further genes annotated to more specific terms (6):
degs1, degs2, degs3, fads2, sc5d, XB5992703

Identifier: GO:0016717
Parent terms: is a oxidoreductase activity, acting on paired donors, with incorporation or reduction of molecular oxygen
Child terms with annotated genes: acyl-CoA desaturase activity (2); sphingolipid delta-4 desaturase activity (3); sterol desaturase activity (2)
